# PMC4232461-NIHMS624694-supplement-1.pdf-0-HER3 ErbB3 ERBB3

Organism: Homo sapiens
Source: Enrichr library Rummagene kinases
Set type: gene sets mined from supplementary tables of open-access papers
Resource: https://rummagene.com/

Genes (11):
- CSK (C-terminal Src kinase)
- EGFR (epidermal growth factor receptor)
- FRK (fyn related Src family tyrosine kinase)
- GCK (glucokinase)
- LYN (LYN proto-oncogene, Src family tyrosine kinase)
- MAP2K2 (mitogen-activated protein kinase kinase 2)
- MAP3K1 (mitogen-activated protein kinase kinase kinase 1)
- OSR1 (odd-skipped related transcription factor 1)
- PKN2 (protein kinase N2)
- SRC (SRC proto-oncogene, non-receptor tyrosine kinase)
- TEC (tec protein tyrosine kinase)

Study: PMC4232461
